# ecdysone oxidase activity

Organism: Drosophila melanogaster
Source: Gene Ontology annotations
Aspect: molecular function
Evidence codes: IDA direct assay; IEA electronic annotation

Catalysis of the reaction: Ecdysone + O2 = 3-dehydroecdysone + H2O2.

Genes annotated directly (1):
- Eo (Ecdysone oxidase): enables, IDA PMID:15813704; IEA

Identifier: GO:0047875
Parent terms: is a oxidoreductase activity, acting on the CH-OH group of donors, oxygen as acceptor
